GO0022029 telencephalon cell migration
Mus musculus, miEAA, miRWalk GO mature

microRNAs (11):
- mmu-miR-758-3p
- mmu-miR-149-5p
- mmu-miR-34b-5p
- mmu-miR-150-5p
- mmu-miR-340-5p
- mmu-miR-140-5p
- mmu-miR-15a-5p
- mmu-miR-9-5p
- mmu-miR-17-5p
- mmu-miR-27b-3p
- mmu-miR-124-3p
